microRNA set: establishment of protein localization to peroxisome
Species: Homo sapiens
Database: miEAA, miRPathDB GO Biological process mature

microRNAs (1):
hsa-miR-130a-3p
